Isovaleryl-CoA
Homo sapiens, Harmonizome dataset HMDB Metabolites of Enzymes

A short-chain, methyl-branched fatty acyl-CoA that is the S-isovaleryl derivative of coenzyme A. (Chemical Entities of Biological Interest Ontology, CHEBI_15487)

Link: http://www.hmdb.ca/metabolites/HMDB01113
Set type: metabolite
Association: protein-metabolite associations by manual literature curation
Measurement: association by literature curation

Genes (101):
AGPAT4 MECR GPAM ACAA2 ACSL6 ACADM ACOX1 FABP3 TRMO SCD ACOX2 AGPAT3 ACSM6 LCLAT1 ALDH6A1 BCKDHA ACADVL ACAA1 LPCAT4 SLC27A1 LPCAT1 FAR2 ACSL5 SOAT1 HADHA
AGPAT1 ACOT7 ACAD10 ACBD5 ACSM4 DGAT2 AASDH ACSL4 NUDT7 GPAT4 PECR ACOT1 BAAT ACBD3 ACOX3 ACBD7 ACSM1 DGAT2L6 ACSF2 GPAT2 ACSM5 GLYATL1 HADHB DBT FAR1
AGPAT2 ACSBG1 ACOT4 ACADSB ACOT9 PPARG ACOT8 BCKDHB BRD1 LIPC ACAD8 ACSBG2 ACOT11 ACOXL ACADL MOGAT2 PPARA ECI2 IVD ACAD9 FABP2 SLC27A4 ACSL1 LPCAT3 ACAD11
DBI AWAT1 ACBD6 SLC27A2 GLYAT AGPAT5 ACSM3 ACADS SLC27A3 ACSF3 MOGAT3 GLYATL2 MOGAT1 ACSL3 GCDH AWAT2 PPARD SOAT2 ACOT2 GNPAT DGAT1 ACSM2B SLC27A5 ACBD4 GPAT3
ACSM2A
